Phenotype: embryonic protocerebrum
Species: Drosophila melanogaster
Database: FlyBase phenotype annotations (phenotypic class, or the anatomical structure affected)
Description: Protocerebrum of the embryo. It is the most anterior of the supraesophageal neuromeres, located anterior to the deutocerebral neuromere. It is derived from the labral and ocular segments.
Identifier: FBbt:00001066
Synonyms: neuromere b1
Parent terms: is a embryonic supraesophageal neuromere; is a protocerebrum; is a anterior ectoderm derivative
Child terms with annotated genes: protocerebral embryonic fiber tract founder cluster (1); anterior protocerebral neuromere (1); posterior protocerebral neuromere (1)

Genes whose perturbation gives this phenotype (3):
- hbn (homeobrain): hbn<15227> PMID:33993980; hbn<4028> PMID:33993980
- oc (ocelliless): oc<76> PMID:15385159; oc<2> PMID:7576627; oc<9> PMID:9070327; 3 more
- vnd (ventral nervous system defective): vnd<6> (embryonic stage 11) PMID:17038517

Further genes annotated to more specific terms (2):
- so (sine oculis)
- tll (tailless)
